PMC8481886-Table 1.xlsx-A Subsets-Fetal MSC Bone Marrow MSC MSC
Homo sapiens, Enrichr library Rummagene transcription factors

Study: PMC8481886
Set type: gene sets mined from supplementary tables of open-access papers
Resource: https://rummagene.com/

Genes (44):
ADCY4, ANO9, CCDC171, CFAP69, CLEC3B, DPF3, EFHD1, ELN, EYA2, G0S2, GRAMD1B, GRK4, GXYLT2, HBA1, HBA2, LGALS3, LGALS9, LGALS9B, LGALS9C, LMTK2, MPP2, MSH5, MXI1, NFKBID, NPR3,
NRXN2, OAZ3, PCDHGC3, PPFIA4, PTAFR, RASIP1, RASSF9, RGN, RSPH9, SATB1, SCX, SERPING1, SHBG, SPAG4, SPEG, SPESP1, TBX19, WDR97, ZNF667
